Organism: Homo sapiens
Source: Enrichr library Rare Diseases AutoRIF ARCHS4 Predictions
Set type: genes associated with a disease
Resource: https://amp.pharm.mssm.edu/geneshot/

Genes (200):
ACP5 ADA2 ADORA2A ADPRH AIF1 AMPD3 AOAH APOL3 ARHGAP31 BCL3 C1QA C1QC C3AR1 CAPG CASP5 CCL3 CCL3L3 CCR1 CCR5 CCRL2 CD14 CD163 CD274 CD4 CD40
CD48 CD53 CD68 CD86 CEBPB CH507-9B2.1 CMKLR1 CREG1 CSF1R CTSB CTSD CTSH CTSS CTSZ CXCL16 CYBA CYBB CYTH1 CYTH4 DHX58 DRAM1 DUSP5 EHD1 ELF4 EMILIN2
EPSTI1 FCER1G FCGRT FERMT3 FLVCR2 FOLR2 FPR3 FTL FUCA1 GBP1 GBP2 GM2A GPR132 GPR84 GRN HCK HCLS1 HLA-A HLA-DMA HLA-DMB HLA-DPA1 HLA-DPB1 HLA-DQB1 HLA-DRA HLA-DRB1
HLA-DRB3 ICAM1 IFI30 IFI35 IFIH1 IFNGR2 IL10RA IL15RA IL1RN IL27 IRF5 IRF7 ISG20 ITGAX LACTB LAMP1 LAP3 LAPTM5 LCP2 LGALS9 LGMN LILRB1 LILRB2 LILRB4 LILRB5
LITAF LY86 LY96 LYN MAN2B1 MAPKAPK2 METRNL MGAT1 MMP19 MMP9 MOB3C MPEG1 MS4A4A MS4A7 MSC MYO1G MYO9B NCF2 NCKAP1L NFKB1 NFKB2 NFKBIE NINJ1 NIPAL4 NOD2
NPC2 NPL NR1H3 OAS1 OAS2 OASL OGFR OSCAR PARP12 PARP14 PFKFB3 PIK3AP1 PIK3R5 PILRA PIM3 PLAUR PLEKHO1 PLEKHO2 PPP1R18 PRKCD PSAP PTPN1 PTPN6 RAB7B RELB
RHOG RNASE1 RNF19B RPS6KA1 SAMHD1 SBNO2 SECTM1 SIGLEC1 SIGLEC9 SIRPA SLAMF1 SLAMF7 SLC15A3 SLC2A6 SLC43A2 SOCS1 SOCS3 SPHK1 SPI1 SQOR SRC STAB1 STAT5A STX11 TAP1
TBXAS1 TCIRG1 TFEC THEMIS2 TICAM1 TLR2 TMEM127 TNF TNFAIP2 TNFAIP8 TNFRSF14 TNFRSF1B TNFSF9 TNIP1 TOM1 TPP1 TRAF1 TSPAN33 TYMP TYROBP UNC93B1 VAV1 VSIG4 ZC3H12A ZNFX1

Set: Chronic berylliosis
